Organism: Xenopus laevis
Source: Alliance of Genome Resources disease annotations
Evidence codes: IEA electronic annotation

Associated genes (1):
- ighmbp2.L (immunoglobulin mu DNA binding protein 2 L homeolog): implicated via orthology, IEA based on IGHMBP2 (Hsa)

Disease: autosomal recessive distal hereditary motor neuronopathy 1
A spinal muscular atrophy characterized by autosomal recessive inheritance of severe respiratory distress resulting from diaphragmatic paralysis that predominantly involves the upper limbs and distal muscles that has material basis in homozygous or compound heterozygous mutation in the IGHMBP2 gene on chromosome 11q13.
Identifier: DOID:0111064
Synonyms: autosomal recessive distal spinal muscular atrophy 1; autosomal recessive spinal muscular atrophy with respiratory distress; DHMN6; diaphragmatic spinal muscular atrophy; distal hereditary motor neuronopathy, autosomal recessive 1; distal hereditary motor neuronopathy, Harding type VI
Parent terms: is a autosomal recessive distal hereditary motor neuronopathy; is a newborn respiratory distress syndrome
